Disease: mitochondrial complex III deficiency nuclear type 7
Species: Drosophila melanogaster
Database: Alliance of Genome Resources disease annotations
Description: A mitochondrial complex III deficiency that has material basis in homozygous mutation in the UQCC2 gene on chromosome 6p21.
Identifier: DOID:0080116
Synonyms: MC3DN7
Parent terms: is a mitochondrial complex III deficiency
Evidence codes: IEA electronic annotation

Associated genes (1):
- CG46459 (uncharacterized protein): implicated via orthology, IEA based on UQCC2 (Hsa)
